Variola virus hypothetical protein (gene: G3R)
Homo sapiens, Enrichr library Virus-Host PPI P-HIPSTer 2020

Set type: human proteins that interact, or are predicted to interact, with a virus or viral protein
Resource: http://phipster.org/

Genes (399):
A8MQB9, A8MYG8, ABTB1, ABTB2, ABTB3, ACAP1, ACAP2, ACAP3, ACBD6, AGAP1, AGAP11, AGAP2, AGAP3, AGAP4, AGAP5, AGAP6, AGAP7P, AKT1, ANK1, ANK2, ANK3, ANKAR, ANKDD1A, ANKDD1B, ANKEF1,
ANKFN1, ANKFY1, ANKHD1, ANKIB1, ANKK1, ANKLE1, ANKLE2, ANKMY1, ANKMY2, ANKRA2, ANKRD1, ANKRD10, ANKRD11, ANKRD12, ANKRD13A, ANKRD13B, ANKRD13C, ANKRD16, ANKRD17, ANKRD18A, ANKRD18B, ANKRD19P, ANKRD2, ANKRD20A1, ANKRD20A2P,
ANKRD20A3P, ANKRD20A4P, ANKRD20A5P, ANKRD20A8P, ANKRD22, ANKRD23, ANKRD24, ANKRD26, ANKRD26P1, ANKRD27, ANKRD28, ANKRD29, ANKRD30A, ANKRD30B, ANKRD30BL, ANKRD31, ANKRD33, ANKRD33B, ANKRD34A, ANKRD34B, ANKRD34C, ANKRD35, ANKRD36, ANKRD36B, ANKRD36C,
ANKRD37, ANKRD39, ANKRD40, ANKRD42, ANKRD44, ANKRD45, ANKRD46, ANKRD49, ANKRD50, ANKRD52, ANKRD53, ANKRD54, ANKRD55, ANKRD6, ANKRD60, ANKRD61, ANKRD62, ANKRD63, ANKRD65, ANKRD66, ANKRD7, ANKRD9, ANKS1A, ANKS1B, ANKS3,
ANKS4B, ANKS6, ANKZF1, APP, AR, ARAP2, ARHGEF28, ASAP1, ASAP3, ASB1, ASB10, ASB11, ASB12, ASB13, ASB14, ASB15, ASB16, ASB18, ASB2, ASB3, ASB4, ASB5, ASB6, ASB7, ASB8,
ASB9, ASPG, ASZ1, AURKA, BANK1, BARD1, BCL3, BCOR, BCORL1, BRCA1, CAMTA1, CAMTA2, CASKIN1, CASKIN2, CASP10, CASP12, CASP14, CASP2, CASP3, CASP4, CASP7, CASP8, CASP9, CBL, CCDC144A,
CCDC144CP, CCDC87, CDK1, CDK11A, CDK11B, CDK2, CDK20, CDK4, CDK6, CDKL1, CDKL3, CDKL5, CDKN2A, CDKN2B, CDKN2C, CDKN2D, CHUK, CILK1, CLIP3, CLIP4, CLPB, CSNK1A1, CSNK2A1, CTNNB1, CTTNBP2,
DAPK1, DCLK3, DGKI, DGKZ, DZANK1, EGFR, EHMT1, EHMT2, ELK3, EP300, ERBB2, ERBB3, ERBB4, ESPN, ESPNL, ESR1, ETS2, ETV5, EZR, FANK1, FEM1A, FEM1B, FEM1C, FN1, GABBR1,
GABPA, GABPB1, GABPB2, GATA6, GIT2, GLS, GLS2, GPANK1, GRB2, GRK1, GSK3B, HACE1, HECTD1, HIPK1, HIPK2, HIPK3, HIPK4, HSPA4, IBTK, IKBKB, ILK, INVS, KANK1, KANK2, KANK3,
KANK4, KIDINS220, LIMS2, LMTK3, LRRK1, LRRK2, MAP3K4, MAP4K1, MAP4K3, MAP4K5, MAPK1, MAPK11, MAPK13, MAPK14, MAPK3, MAPK6, MAPK7, MAPK8, MARK3, MAST1, MASTL, MELK, MIB1, MIB2, MINK1,
MPHOSPH8, MTPN, MYO16, MYO3B, NEK2, NEK3, NFKB1, NFKB2, NFKBIA, NFKBIB, NFKBID, NFKBIE, NFKBIL1, NFKBIZ, NLK, NOTCH1, NOTCH2, NOTCH3, NOTCH4, NR3C1, NRARP, NUDT12, OSBPL1A, OSTF1, OXSR1,
PAK1, PDPK2P, PKN3, PLA2G6, PLK1, PLK2, POTEA, POTEB, POTEB2, POTEC, POTED, POTEE, POTEF, POTEG, POTEH, POTEI, POTEJ, POTEM, PPP1CA, PPP1CC, PPP1R12A, PPP1R12B, PPP1R12C, PPP1R13B, PPP1R16A,
PPP1R16B, PPP1R27, PRICKLE1, PRICKLE2, PRKAA1, PRKACA, PRKACB, PRKCA, PRKCD, PRKCI, PRKCQ, PRKX, PRKY, PRPF19, PSKH2, PSMC1, PSMD10, PSMD4, Q5SRD3, Q5T2P9, RAG1, RAI14, RBBP6, RBPJ, REL,
RELA, RFXANK, RIPK3, RIPK4, RNASEL, RPL24, RPS3, RXRA, SHANK1, SHANK3, SLF1, SNCAIP, SOWAHB, SOWAHC, SOWAHD, SQSTM1, SRC, STAT1, STAT3, STK24, STK25, STK4, TANC1, TANC2, TAP2,
TEX14, TLK2, TNKS, TNKS2, TNNI3K, TONSL, TP53, TP53BP2, TRANK1, TRIM28, TRPA1, TRPC1, TRPC4, TRPC5, TRPC6, TRPV2, TRPV3, TRPV5, TRPV6, TSSK1B, TSSK4, TSSK6, TUBA1A, TUBA1B, TUBA1C,
TUBA3C, TUBA3E, TUBA4B, TUBA8, TUBB, TUBB2A, TUBB2B, TUBB4A, TUBB4B, TUBB6, TUBB8, UACA, UBC, UBD, USH1G, WTIP, YWHAB, YWHAE, YWHAG, YWHAH, YWHAQ, YWHAZ, ZDHHC13, ZDHHC17
